# GOBP_POSITIVE_REGULATION_OF_GLIAL_CELL_APOPTOTIC_PROCESS

Organism: Mus musculus
Source: MSigDB 2026.2.Mm, GO biological process

positive regulation of glial cell apoptotic process

Members (5):
Mapk8, Akap12, Cdk5, Ptger2, Cers6

Exact source: GO:0034352
